Organism: Homo sapiens
Source: Harmonizome dataset HMDB Metabolites of Enzymes
Set type: metabolite
Association: protein-metabolite associations by manual literature curation
Measurement: association by literature curation

Genes (12):
- ABCC2 (ATP binding cassette subfamily C member 2)
- ABCG2 (ATP binding cassette subfamily G member 2 (JR blood group))
- ACAT1 (acetyl-CoA acetyltransferase 1)
- ALOX5 (arachidonate 5-lipoxygenase)
- CHUK (component of inhibitor of nuclear factor kappa B kinase complex)
- CYP3A5 (cytochrome P450 family 3 subfamily A member 5)
- IKBKB (inhibitor of nuclear factor kappa B kinase subunit beta)
- PPARG (peroxisome proliferator activated receptor gamma)
- PTGS1 (prostaglandin-endoperoxide synthase 1)
- PTGS2 (prostaglandin-endoperoxide synthase 2)
- SLC46A1 (solute carrier family 46 member 1)
- SLC7A11 (solute carrier family 7 member 11)

Gene list: Sulfasalazine
An azobenzene consisting of diphenyldiazene having a carboxy substituent at the 4-position, a hydroxy substituent at the 3-position and a 2-pyridylaminosulphonyl substituent at the 4'-position. (Chemical Entities of Biological Interest Ontology, CHEBI_9334)
Link: http://www.hmdb.ca/metabolites/HMDB14933
